sinoatrial node disease
Rattus norvegicus, Rat Genome Database disease ontology annotations

A heart conduction disease that is characterized by dysfunction of the impulse-generating (pacemaker) tissue located in the right atrium of the heart which generates normal sinus rhythm.

Identifier: DOID:0050824
Synonyms: SA node; sinoatrial node disorder; sinuatrial node
Parent terms: is a heart conduction disease; is a muscle tissue disease
Child terms with annotated genes: sick sinus syndrome (13)
Evidence codes: ISO sequence orthology; ISS sequence or structural similarity

Genes annotated directly (2):
- Ank2 (ankyrin 2): ISS from MouseDO
- Scn5a (sodium voltage-gated channel alpha subunit 5): ISO from ClinVar PMID:20129283

Further genes annotated to more specific terms (11):
Agt, Cacna1d, Gnb2, Hcn1, Hcn4, Kcnj5, Lmna, Mecp2, Myh6, Pomc, Snta1
